Organism: Mus musculus
Source: miEAA, TransmiR Transcription factors precursor

microRNAs (1):
mmu-mir-6236

microRNA set: Sp2
